pteridine biosynthetic process
Drosophila melanogaster, Gene Ontology annotations

The chemical reactions and pathways resulting in the formation of pteridine, pyrazino(2,3-dipyrimidine), the parent structure of pterins and the pteroyl group.

Identifier: GO:0006728
Synonyms: pteridine anabolism; pteridine biosynthesis; pteridine formation; pteridine synthesis
Parent terms: is a pteridine metabolic process; is a pteridine-containing compound biosynthetic process; is a pigment biosynthetic process
Aspect: biological process
Evidence codes: IC inferred by curator; IDA direct assay; IMP mutant phenotype

Genes annotated directly (3):
- pr (purple): involved in, IDA PMID:6421807; IDA PMID:6438092
- Pu (Punch): involved in, IC PMID:16966327; IMP PMID:7706401
- se (sepia): involved in, IDA PMID:16712527
